Organism: Homo sapiens
Source: miEAA, miRTarBase mature

microRNAs (2):
hsa-miR-1255b-2-3p, hsa-miR-335-5p

microRNA set: TMEM163
